microRNA set: Classical pathway of steroidogenesis including diseases
Species: Homo sapiens
Database: miEAA, miRPathDB WikiPathways mature

microRNAs (1):
hsa-miR-335-5p
